Gene set: cytoplasmic sequestering of protein
Species: Homo sapiens
Database: Harmonizome dataset GO Biological Process Annotations
Description: The selective interaction of a protein with specific molecules in the cytoplasm, thereby inhibiting its transport into other areas of the cell. (Gene Ontology, GO_0051220)
Link: http://amigo.geneontology.org/amigo/term/GO:0051220
Set type: biological process
Association: gene-biological process associations from curated gene annotations
Measurement: association by literature curation

Genes (21):
- CCDC22 (CCC complex scaffolding subunit CCDC22)
- FAF1 (Fas associated factor 1)
- FLNA (filamin A)
- G3BP2 (G3BP stress granule assembly factor 2)
- GOPC (golgi associated PDZ and coiled-coil motif containing)
- IL10 (interleukin 10)
- LATS1 (large tumor suppressor kinase 1)
- MDFI (MyoD family inhibitor)
- MXI1 (MAX interactor 1, dimerization protein)
- NFKBIA (NFKB inhibitor alpha)
- NFKBIE (NFKB inhibitor epsilon)
- NFKBIL1 (NFKB inhibitor like 1)
- PKD1 (polycystin 1, transient receptor potential channel interacting)
- PKD2 (polycystin 2, transient receptor potential cation channel)
- PSMD10 (proteasome 26S subunit, non-ATPase 10)
- SRI (sorcin)
- SUFU (SUFU negative regulator of hedgehog signaling)
- TACC3 (transforming acidic coiled-coil containing protein 3)
- THRA (thyroid hormone receptor alpha)
- TONSL (tonsoku like, DNA repair protein)
- YWHAB (tyrosine 3-monooxygenase/tryptophan 5-monooxygenase activation protein beta)
